Disease: neurodevelopmental disorder with epilepsy, cataracts, feeding difficulties, and delayed brain myelination
Species: Homo sapiens
Database: GenCC gene-disease validity submissions
Identifier: MONDO:0044306

Genes (1):
- NACC1 (nucleus accumbens associated 1): strong (autosomal dominant, Ambry Genetics); strong (autosomal dominant, Labcorp Genetics (formerly Invitae)) PMID:24896178 PMID:28132692; strong (autosomal dominant, PanelApp Australia) PMID:28132692; definitive (autosomal dominant, G2P) PMID:28132692; 1 more
